Relations of Homo sapiens PRR5-ARHGAP8 in curated interaction databases, through Pathway Commons

PRR5-ARHGAP8 interacts with ARHGAP8 (BioGRID) [PMID 26186194, 28514442, 33961781]; CYGB (BioGRID) [PMID 32296183]; GRB2 (BioGRID) [PMID 32296183]; HTR3C (BioGRID) [PMID 33961781]; LAMTOR1 (BioGRID) [PMID 34079125]; SH3GL1 (BioGRID) [PMID 32296183, 33961781]; SH3GL2 (BioGRID) [PMID 33961781]; SH3GL3 (BioGRID) [PMID 33961781]; ZMYND12 (BioGRID) [PMID 32296183].